Organism: Mus musculus
Source: miEAA, NPInter mature

microRNAs (2):
mmu-miR-411-3p mmu-miR-7229-5p

microRNA set: NONMMUG033946
